pyrimidine nucleotide-sugar transmembrane transporter activity
Arabidopsis thaliana, Gene Ontology annotations

Enables the transfer of a pyrimidine nucleotide-sugar from one side of a membrane to the other. Pyrimidine nucleotide-sugars are pyrimidine nucleotides in glycosidic linkage with a monosaccharide or monosaccharide derivative.

Identifier: GO:0015165
Parent terms: is a nucleotide-sugar transmembrane transporter activity
Child terms with annotated genes: UDP-galactose transmembrane transporter activity (12); UDP-glucose transmembrane transporter activity (7); UDP-N-acetylgalactosamine transmembrane transporter activity (1); UDP-xylose transmembrane transporter activity (5)
Aspect: molecular function
Evidence codes: IEA electronic annotation

Genes annotated directly: enables, IEA (5):
- AT2G43240 (Nucleotide-sugar transporter family protein)
- AT5G65000 (Nucleotide-sugar transporter family protein)
- AT4G35335 (Nucleotide-sugar transporter family protein)
- AT5G41760 (Nucleotide-sugar transporter family protein)
- UTR6 (UDP-galactose transporter 6)

Further genes annotated to more specific terms (18):
ALS3, AT1G06890, AT1G21070, AT1G34020, AT1G76670, AT1G77610, AT2G28315, AT2G30460, AT4G09810, AT5G42420, AT5G55950, AT5G57100, GONST5, NST-K1, UTR1, UTR2, UTR3, UTr7
